Set: 17504995-TableS3
Species: Homo sapiens
Database: Enrichr library GeneSigDB
Study: PMID:17504995
Set type: gene signatures transcribed from tables of published papers
Resource: https://pubmed.ncbi.nlm.nih.gov/22110038/

Genes (48):
- RBM12 (RNA binding motif protein 12)
- KDM5D (lysine demethylase 5D)
- CXCL8 (C-X-C motif chemokine ligand 8)
- KRT84 (keratin 84)
- ZBTB1 (zinc finger and BTB domain containing 1)
- ANXA4 (annexin A4)
- CLU (clusterin)
- ATXN3L (ataxin 3 like)
- HGFAC (HGF activator)
- ZNF827 (zinc finger protein 827)
- AC008267.4
- FBXO32 (F-box protein 32)
- BRAP (BRCA1 associated protein)
- RSBN1 (round spermatid basic protein 1)
- DUSP5 (dual specificity phosphatase 5)
- ZNF10 (zinc finger protein 10)
- AC079341.1
- DDOST (dolichyl-diphosphooligosaccharide--protein glycosyltransferase non-catalytic subunit)
- PTPRH (protein tyrosine phosphatase receptor type H)
- NFIX (nuclear factor I X)
- ARMCX3 (armadillo repeat containing X-linked 3)
- ZPBP (zona pellucida binding protein)
- ODF2 (outer dense fiber of sperm tails 2)
- MARK3 (microtubule affinity regulating kinase 3)
- GPR183 (G protein-coupled receptor 183)
- JPH4 (junctophilin 4)
- MGP (matrix Gla protein)
- RHBDD1 (rhomboid domain containing 1)
- CDC23 (cell division cycle 23)
- GULP1 (GULP PTB domain containing engulfment adaptor 1)
- VIT (vitrin)
- RACGAP1 (Rac GTPase activating protein 1)
- AKAP4 (A-kinase anchoring protein 4)
- POLG2 (DNA polymerase gamma 2, accessory subunit)
- RPP14 (ribonuclease P/MRP subunit p14)
- CTBP1-DT (CTBP1 divergent transcript)
- CYB5A (cytochrome b5 type A)
- SIAE (sialic acid acetylesterase)
- RP11-517D11.3
- TRMT61B (tRNA methyltransferase 61B)
- ZMYM2 (zinc finger MYM-type containing 2)
- PKP3 (plakophilin 3)
- PRNP (prion protein (Kanno blood group))
- ZNF8 (zinc finger protein 8)
- RP11-454H13.5
- PCDHGC5 (protocadherin gamma subfamily C, 5)
- OPA1 (OPA1 mitochondrial dynamin like GTPase)
- TPGS2 (tubulin polyglutamylase complex subunit 2)
